# PMC9301135-DataSheet1.xlsx-down Matrisome Genes TF pert-Unnamed 5

Organism: Homo sapiens
Source: Enrichr library Rummagene signatures
Set type: gene sets mined from supplementary tables of open-access papers
Resource: https://rummagene.com/

Labelled down (23):
- CXCL1 (C-X-C motif chemokine ligand 1)
- IFNG (interferon gamma)
- S100A9 (S100 calcium binding protein A9)
- BMP2 (bone morphogenetic protein 2)
- CLEC12B (C-type lectin domain family 12 member B)
- CCL2 (C-C motif chemokine ligand 2)
- TGFBI (transforming growth factor beta induced)
- CXCL3 (C-X-C motif chemokine ligand 3)
- ADAMTSL1 (ADAMTS like 1)
- S100A4 (S100 calcium binding protein A4)
- IL6 (interleukin 6)
- MMP19 (matrix metallopeptidase 19)
- TNFSF14 (TNF superfamily member 14)
- CXCL2 (C-X-C motif chemokine ligand 2)
- F10 (coagulation factor X)
- SLPI (secretory leukocyte peptidase inhibitor)
- TGM3 (transglutaminase 3)
- COLEC11 (collectin subfamily member 11)
- CXCL10 (C-X-C motif chemokine ligand 10)
- F13A1 (coagulation factor XIII A chain)
- TPO (thyroid peroxidase)
- CCL5 (C-C motif chemokine ligand 5)
- ANXA3 (annexin A3)

Study: PMC9301135
